Transcription factor: kmg (kumgang)
Species: Drosophila melanogaster
Database: TFLink, small- and large-scale evidence

Targets (12):
- CG10747 (uncharacterized protein)
- CG1275 (uncharacterized protein)
- CG3437 (uncharacterized protein)
- CG3552 (uncharacterized protein)
- CG5611 (uncharacterized protein)
- Elp5 (Elongator complex protein 5)
- HmgZ (HMG protein Z)
- Lon (Lon protease)
- mRpL23 (mitochondrial ribosomal protein L23)
- Mtl (Mig-2-like)
- PIG-F (Phosphatidylinositol glycan anchor biosynthesis class F)
- Pyroxd1 (Pyridine nucleotide-disulfide oxidoreductase domain 1)
